Organism: Rattus norvegicus
Source: Gene Ontology annotations
Aspect: biological process
Evidence codes: ISO sequence orthology

Genes annotated directly (1):
- Omg (oligodendrocyte-myelin glycoprotein): acts upstream of or within, ISO

Further genes annotated to more specific terms (1):
- Spp1 (secreted phosphoprotein 1)

GO term: regulation of collateral sprouting of intact axon in response to injury
Any process that modulates the frequency, rate or extent of collateral sprouting of an intact axon as a result of injury to an axon.
Identifier: GO:0048683
Parent terms: is a regulation of collateral sprouting; is a regulation of axon regeneration
Regulates: regulates collateral sprouting of intact axon in response to injury
Child terms with annotated genes: negative regulation of collateral sprouting of intact axon in response to injury (1)
